iiib
Homo sapiens, Harmonizome dataset GeneRIF Biological Term Annotations

Set type: biological term
Association: gene-biological term associations from literature-supported statements describing functions of genes
Measurement: association by literature curation

Genes (13):
- BECN1 (beclin 1)
- BRF1 (BRF1 general transcription factor IIIB subunit)
- DICER1 (dicer 1, ribonuclease III)
- DOK2 (docking protein 2)
- EGFR (epidermal growth factor receptor)
- FCGR3A (Fc gamma receptor IIIa)
- FCGR3B (Fc gamma receptor IIIb)
- FGF1 (fibroblast growth factor 1)
- FGFR2 (fibroblast growth factor receptor 2)
- FRS2 (fibroblast growth factor receptor substrate 2)
- NAGLU (N-acetyl-alpha-glucosaminidase)
- PROM1 (prominin 1)
- SGSH (N-sulfoglucosamine sulfohydrolase)
